5.8S rRNA binding
Aspergillus nidulans FGSC A4, Gene Ontology annotations

Binding to 5.8S ribosomal RNA, a eukaryotic ribosomal RNA which forms a complex with 28S RNA.

Identifier: GO:1990932
Parent terms: is a rRNA binding
Aspect: molecular function
Evidence codes: IEA electronic annotation

Genes annotated directly (1):
- ANIA_05443 (guanine nucleotide exchange factor SDO1): enables, IEA
